# cone-rod dystrophy 15

Organism: Xenopus tropicalis
Source: Alliance of Genome Resources disease annotations
Evidence codes: IEA electronic annotation

A cone-rod dystrophy that has material basis in homozygous mutation in the CDHR1 gene on chromosome 10q23.

Associated genes (1):
- cdhr1 (cadherin related family member 1): implicated via orthology, IEA based on CDHR1 (Hsa)

Identifier: DOID:0111021
Synonyms: CORD15
Parent terms: is a cone-rod dystrophy
